Organism: Mus musculus
Source: RegNetwork

Targets (987):
Plppr4, Nkpd1, Edil3, Ugcg, Ctdspl, Herpud2, Atxn7, Arf6, Matcap2, Bcor, Serpinf1, Diras2, Bcl11a, Dhx40, Dmxl1, Vars1, Lmbr1l, Map3k1, Adipoq, Dag1, B2m, Nabp1, Szrd1, Cldn11, E2f6,
Rragd, Tbrg1, Ctnna1, Jdp2, Slc35e2, St3gal3, Slc46a3, Klf2, Ptpn5, Atxn1l, Sv2a, Scn1b, Mapk10, Cfl2, Tssk6, Gxylt1, Slx4, Rpgrip1l, Mgat5b, Ppp2r5c, Gnat1, Angptl2, Ankrd33b, Cxcl12, Luzp1,
Trim3, Cdc42ep2, Relch, Ankrd12, Gramd4, Phf3, Gtf2a1, Dach2, Fgf7, Kank4, Zfp652, Syncrip, Rimklb, Ubn2, Slc1a1, Unc79, Ap3b1, Gins2, Brsk2, Thrb, Eif3j1, Rpl34, Neurod4, Slc35a1, Semg1,
Suv39h2, Alpk3, Kcnd2, Pakap, Qki, Arb2a, Wbp1l, Tfap2c, Hoxa3, Cacna1h, Jade1, Rrm2b, Zbtb37, Cpe, Pappa, Zmynd11, Stt3b, Bmerb1, Plcb1, Fbn2, Zcchc7, St18, Tmpo, Ca7, Grb7,
Col19a1, Rhobtb1, Panx2, Gpbp1l1, Ptp4a3, Dusp8, Tspan33, Tbr1, Pax9, Tmtc4, Ptpn4, Dcp1a, Agpat3, Scn1a, Iglon5, Tjp2, Wwp2, Umodl1, Zfp280d, Mboat2, Ulk2, Nnt, Tab3, Csmd1, Xkr9,
Mbd6, Rbm27, Plk2, Wsb1, Ptpro, Xrra1, Rgs8, Mapk8, Bpifb6, Piezo2, Dnajb1, Zfp326, Raver2, Azin1, Afm, Slc30a4, Lratd1, Pxn, Tfap2a, Ccbe1, Eml5, Negr1, Dr1, Acvr1, Glis2,
Sumf1, Ezh2, Pdlim3, Golga7, Myocd, Oxsr1, Oser1, Sh3bp5, Dguok, Ybx1, Bcl11b, Insyn2b, Serp1, Nherf2, Arid4b, Epha7, Cngb3, Arhgef18, Prr16, Trim33, Paqr9, Fhl3, Setd7, Ctla4, Itga6,
Pde4a, Elmod2, Gfpt1, Pde4b, Stac, Sh3pxd2b, Htr2c, Nr3c1, Pradc1, Ado, Pnkd, Ythdf3, Cxxc4, Ugp2, Spata16, Ints3, Bsn, Bcar3, Cables2, Ssbp2, Sik1, Trip12, Rap2c, Npc1, Edrf1,
Trpc3, Slc12a5, Sgk1, Clpx, Cpxcr1, Gpr85, Gde1, Dnajc25, Lrrtm4, Pak2, Ccdc92b, Sgpl1, Fxyd6, Abhd6, Prdm16, Ptbp1, Syt9, Rab9, Gpam, Nck2, Itsn1, Braf, Dipk2a, Ccni, Neto1,
Pdzd2, Plxna2, Gad2, Wif1, Tbk1, Nckap5, Fam78a, Prkaa1, Rnf138, Whamm, Itsn2, Man2a1, Pcdh10, Rpl15, Klhl17, Pitpna, Gdf6, Slc12a2, Acap2, Calm3, Atg14, Nudcd3, Caln1, Jag1, Cttnbp2,
Sphk2, Ryr3, Gpcpd1, Hnrnpa3, Vma21, Ppcs, Sar1b, BC024479, Nectin1, Rcan2, Bcorl1, Ankrd28, Rbpj, Ikzf1, Mtf1, Srpk2, Igfbp5, Ap1s3, Zfp618, Oxr1, Nova1, Fnip1, Zfp36l2, Sptlc1, Dennd4b,
Gpr158, Glce, Kcnv1, Efna3, Zmat4, Stk38l, Atoh8, Zmym5, Plk4, Nmnat3, Yipf6, Cdc42, Ric1, Krt1, Cr2, Mplkip, Lingo2, Gltp, Scn8a, Smc6, Fut9, Bnip3l, Tle4, Rhox2e, Lep,
Trp63, Akap9, Cnep1r1, Csnk1g3, Snx25, Sox6, Castor2, Pias2, Lemd3, Morc4, Fry, Mgll, Plxnb2, Snrk, Gcc2, Klf15, Med14, C1qtnf12, Tcap, Ndst1, Rpl28, Ahctf1, Celf2, Ctbp1, Rassf4,
Hsd3b1, Btbd8, Mpp1, Tnrc6b, Ppp1cc, Map3k14, Slc1a5, B3galt2, Chst10, Ehbp1l1, Epha8, Spred2, Lzts3, Fgf16, Hectd2, Tspan2, Dlgap1, Hivep2, Cep70, Tmem229b, Nck1, Fgl2, Sp4, Fstl1, Cdc42bpa,
Snap91, Glrb, Dsc2, Ccng2, Shisal1, Timm10b, Tlcd4, Crem, Gpr137b, Zfp654, Cttnbp2nl, Aldh1a2, Rnf25, Hmgn3, Cpsf6, Ago4, Slc24a2, Pip4p2, Kcna1, Myo1c, Kdm7a, Dmrt2, Foxc1, Dmrt3, Septin3,
Zdhhc1, Cbarp, Lonrf3, Marchf8, Dcun1d1, Pak3, Slc16a9, Ppp4r3a, Elovl1, Elovl2, Map3k8, Fos, Gria1, Rnf157, Foxp1, Swt1, Chga, Atpaf1, Ahcyl2, 2900026A02Rik, Lrp12, Lats2, Sash3, Ppp4r2, Tpcn1,
Ranbp9, Asph, Nat8l, Stx1b, Ccdc138, Fryl, Pip4k2c, Map3k20, Megf11, Zzef1, Flrt2, Sgcg, Pfkfb4, Dcaf8, Hoxc4, Cdh12, Atat1, Polr2c, Nfatc2, Kcnc1, Tbx15, Zfp523, Gca, Zdhhc3, Trmt9b,
Traf3, Lce1m, Cacna1g, Bach2, Slc8a1, Npepl1, Ephb3, Ube2h, Capn2, Ncoa3, Ccz1, Prkd3, Insig1, Cmas, Mtus1, Dusp4, Dusp1, Zfp385b, Stk35, Atp1b1, Os9, Phlpp2, Mtdh, Cfap20, Epha5,
Itga5, Alx4, Pde10a, Tdrd7, Ube2k, Pdcd6, Nbea, Erbin, Hnrnpu, Adcy2, Otud7b, Prdm1, Esrrg, Epha4, Gigyf1, Arhgap32, Barhl2, Tent4a, Necab3, Ccny, Golm2, Zbtb7b, Mir99ahg, Kirrel2, Fkbp1a,
Ttc28, Ccdc38, Srgap3, Ppp1cb, Pgm1, Ark2n, Naa50, Api5, Fam168a, Sec24a, Lurap1l, Bet1, Mtmr12, Igfbp6, Gli3, Mitf, Slc38a2, Slc67a1, Slc25a24, Smurf1, Gdpd2, Syt1, Desi1, Necap1, Sez6l2,
Ptpn2, Dus2, Armc1, Map2k4, Specc1l, Pik3r3, Setmar, Pla2g15, Slc17a6, Hapstr1, Pitpnm2, Dennd1a, Rell2, Svil, Efcab14, Coch, Plxna3, Hic1, Spmap2l, Edn1, Fam221b, Onecut2, Fnip2, Mbnl2, Pptc7,
Amd1, Upf2, Frmpd4, Bdp1, Ro60, Dnmt3a, Iqgap1, Dhx9, Akap14, Zc3h11a, Zfp143, Nfxl1, Rreb1, Desi2, Col8a1, Cxadr, Sp1, Zfp710, Nacc2, Tcf12, Zbtb34, BC032203, Kmt2a, Rbbp6, Gjc1,
Fat3, Stk38, Mapkapk2, Msrb3, Bcl10, Ott, Syndig1, Ccl12, B4galt5, Mier3, Ube3c, Fbxo33, Fli1, Mid2, Sdr39u1, Btaf1, Syt7, Defb1, Ssbp3, Prtg, Zfp217, Slc25a5, Anapc13, Atxn10, Slc6a1,
Col10a1, Mien1, Ccn4, Cul4a, Top1, Mims2, Hycc2, Fam98a, Ryr2, Kpnb1, Dstyk, Itprid2, Dclk1, Col11a1, Fundc1, Slc19a2, Chordc1, Plekho2, Fbxw7, Frem1, Kif3b, Ash1l, Ing3, Tcf4, Ppm1e,
Eaf1, Arhgap44, Pde1b, Nf1, Itih5, Dab2ip, Rcn3, Gulp1, Baz2a, Appl2, P2ry1, Csmd3, Sema3f, Fam20c, Limch1, Dip2c, Itga9, Ppp1r9a, Tef, Kit, Osbp2, Stk40, Vash2, Prkacb, Nab2,
Nrxn1, Nfia, Mlip, Trps1, Msi2, Dnlz, Kcnmb2, Syn2, AU019823, Grk6, Rgs7bp, Egr2, Tbc1d12, Fam76b, Mpzl3, Eif4g2, Adcy1, Kctd12, Dcbld2, Gpr88, Aspa, Pik3ca, Cbx1, Mpc1, Fam117b,
Hnrnpdl, Shisa3, Ahcyl1, Ptgfrn, Btf3l4, Gls, Prpf38b, Gpatch8, Tsc22d2, Pde1a, Entpd7, Asxl2, Daam1, Cend1, Mark3, Ahsg, Phyhipl, Bcap29, Cep170, Zdhhc21, Rnf150, Hmbox1, Zdhhc5, Atrn, Xpo4,
Abhd13, Ss18, Clint1, Satb2, Zfp148, Bcl7a, Slc4a7, Dsp, Cacna1c, Neurod1, Ptpn22, Rbm24, Fbxl17, Nxt2, Prrt4, Padi2, Clec5a, Ybx3, Mef2a, Abcg4, Slc45a3, Lmtk2, Cadps, Vwa8, Klf12,
Twist1, Adgrb3, Phf20, Mgrn1, Tmem33, Dse, Sox11, Pnisr, Crh, Cpne8, Vezf1, Zc3h3, Fhip2b, Rsbn1, Lhfpl2, Rfx7, Zfpm2, Diras1, Cse1l, Dnajb11, Zeb2, Hey2, Rbms3, Kcnab3, Tsnax,
Rictor, Mtpn, Max, Hmga2, Abi3bp, Sipa1l3, Ahnak, Tbx18, Dock4, Erg, Taf15, Ints2, Ssx2ip, Cdca7l, Ralgapa1, Ncoa2, AI593442, Pafah1b2, Cimip3, Brd1, Ctdsp2, Pias1, Slc6a8, Bend3, Clec16a,
Eml6, Cops2, Nfib, Tvp23b, Lce1l, Spty2d1, Hk3, Maml1, Gabra1, Dcdc2a, Synj1, Eif1, Prkar2b, Stxbp5, Prickle1, Fbxl7, Ptprd, Nucks1, Akt2, Ddx4, Slc6a15, Fkbp4, Zcchc2, Sbk1, Med1,
Cd2ap, Stk16, Ldlrad4, Amd2, Scrt1, Git2, Nsf, Gria4, Clasp2, Tardbp, Eif2s3x, Lgr4, Furin, Cyb5r4, Lrba, Parp2, B3galnt2, Qser1, Tmem218, Dclk2, Cnst, Cep55, Eml3, Eps8, Chm,
Slc24a3, Rnf38, Zfp385a, Ube2g1, Myo1d, Usp28, Hlf, Ankrd13a, Slc35a4, Cdk6, Zbtb18, Myoz1, Jade2, Zfp804a, Zbtb4, Trmt6, Dclk3, Atg4c, Arf4, Reps1, Nefh, Mxd1, Impa2, Kcna2, BC017647,
Adprs, Ube2z, Grm5, Prkab1, Slc43a2, Zbtb21, Pah, Retreg3, Klf4, Dtx2, B3galt5, Src, Vegfc, Repin1, Ube2g2, Otud4, Mtmr4, Cdc37l1, Fmnl2, Slc12a6, Ppp1r14b, Nt5dc2, Dnajb5, Naa15, Tshz1,
Pds5b, Stx17, Ibtk, Myo1b, Aqp2, Dock7, Zbtb44, AU021034, Tbx3, Nrxn3, Tjp1, Phtf2, Fnbp1l, Tmem87b, Spire1, Slc37a2, Fam110b, Fam3c, Ago1, Cacna1d, Ap3s1, Pde7a, Bach1, Nbeal2, Ski,
Stc1, Cpeb3, Kdm5b, D16Ertd472e, Osm, Fam167a, Tox3, Neurod2, Casp3, Lrrn3, Khdc4, Cysrt1, Sptbn4, Lcp2, Csdc2, Ppp1r37, Inpp5a, Tbl1xr1, Zic3, Ankrd44, Arl15, Ywhah, Rps13, Rwdd4a, Mlc1,
Il19, Cacna1i, Rac1, Baz1a, Ddx3x, Grm7, Adam23, Trhr, Taok1, Zbtb7a, Dscaml1, Gpc4, F830045P16Rik, Chd9, Kcnc3, Secisbp2l, Hmgcll1, Sipa1l2, Tbc1d19, Kat2b, Kcnj8, H3f3b, Ctrc, Slc6a9, Mark1,
Ankrd29, Evx1, Zfp704, Ctsf, Hnrnph1, Ing2, Sbno1, Gmnc, Ppp5c, Rbm5, Rnf4, Gramd2b, Tank, Odad3, Luzp2, Rnf44, Kdm4a, Tead1, Srpra, Esrp1, Gsk3b, Nkain1, Srsf6, Esrra, Slc39a5,
Gstt2, Mtap, Ptpn14, Lbh, Il22ra2, Dexi, Nfyc, Nutf2, Rcor2, Epc2, Acsl6, Grhl2, Birc6, Klf11, Snn, Rarres1, Kdm2a, Klhl10, Cadm2, Fndc5, Tsn, Ikbke, Zc3h6, Lgalsl, Sfmbt2,
Mybpc3, Zmym2, Zfp474, Mbtps2, Ythdc1, Kdm1a, Nrep, Calcoco1, Bhlhe22, Wnt7a, Greb1, Mettl9

Regulator: mmu-miR-137-3p
